Organism: Rattus norvegicus
Source: miRDB v6.0
Method: targets predicted by MirTarget, scored from 50 to 100; a score above 80 is most likely real

Predicted targets, score 80 to 90 (8):
- Elk1 (ETS transcription factor ELK1)
- Golt1b (golgi transport 1B)
- Gpr183 (G protein-coupled receptor 183)
- Lamtor1 (late endosomal/lysosomal adaptor, MAPK and MTOR activator 1)
- Map7d1 (MAP7 domain containing 1)
- Myadm (myeloid-associated differentiation marker)
- Scaf11 (SR-related CTD-associated factor 11)
- Ttc27 (tetratricopeptide repeat domain 27)

microRNA: rno-miR-139-3p
